Organism: Mus musculus
Source: PathWhiz, Enrichment Map gene sets
Note: members projected from human orthologs

Genes (12):
Acer2, B4galt2, Cerk, Degs2, Gba1, Gla, Sdr16c5, Sphk2, Sptlc1, Sptlc2, Ugcg, Ugt8a

Pathway: Sphingolipid Metabolism
Identifier: PW088482
